# CPEB1 (cytoplasmic polyadenylation element binding protein 1)

Organism: Homo sapiens
Source: ChEA3 tissue library, lung
Content: genes co-expressed with the factor in samples of this tissue

Co-expressed genes (300):
ABC7-42418200C9.1 BAG4 SENP2 MTHFD2P1 CELF4 GPR35 GPATCH2 AC083899.1 GCM1 SLC25A48 SCUBE1 ZNF578 GPLD1 DAW1 FGF18 EFR3B ZNF66 DPP6 OPRK1 CELF5 RPS3AP46 FGF8 ALG14 HMGN1P14 PGBD4
EMX2 ZNF333 RP11-354K4.1 GPR85 SERAC1 SLC4A1 KLLN PTGIR ZNF284 SULT1A1 CCNC CNR2 SLC30A7 FOXB1 LRRC37A RP11-43P5.1 USF1 PCDHB1 PPIL6 ANKS1B RP11-113I24.1 CTD-2369P2.10 ICA1L ZSWIM1 FAM76A
DCUN1D3 AC073055.2 FMR1 CDKL1 BCDIN3D MON1B PAX5 ZNF268 RP5-994D16.11 GRM3 CACNG2 RPS2P45 ERCC4 SUZ12P1 TRIM72 TCEANC MYOG SRGAP2B CTD-2062F14.2 ATP7A MDGA2 ZNF652 TIAL1 SYT14 RP11-93O17.2
FAM110B WNT3 RP11-503N18.5 RPGRIP1 MSX1 SYCP3 FBXL17 RP11-473P24.2 KCNJ3 NOVA1 AMER3 FKBP9P1 PDGFA SFI1 RHD NMD3 SLC26A4 RNF150 CHST5 FBXO48 TIMM50 DPF3 HAUS5 CNKSR2 PPARA
RND2 NIFKP4 PCDHGB6 KIAA1210 CCNDBP1 PAK3 CDH4 TCEANC2 ELAVL3 TOX4 DR1 MAPKBP1 ACVR2B TNFRSF13C HINT3 ANKS4B PPIAL4G MIGA1 AHDC1 RNASEH2B ZNF286B SIAE ARIH1 BPNT1 RPLP0P2
FAM234B TMPRSS11B TRIM41 EBF1 ACVR2A BCL10 KIF3B KXD1 SDC3 CTSLP2 ADAMTS18 BROX ADNP LLNLF-187D8.1 CSF2RA SCLY AC091493.1 DSTNP1 RSRC1 AP1M1 MICA FAM110D AC004386.4 IBA57 LGI1
ZNF100 ENPP1 SYT12 RP11-628J14.1 PRLHR ZNF414 CCL16 ST8SIA1 ATP8A2 AL513523.1 AL513523.2 ADPRHL1 TSPAN10 MIR9-1HG ZNF285 ARID3A H2BC26 SPMIP5 ADRB1 LILRA5 TTI2 IL1RAPL1 ZNF688 TTC39C ANKRD13D
POM121L9P MARVELD3 TBR1 AFMID ZNF546 NEUROD1 MIA2 MOBP FANCD2 ARK2C PCDH9 TRPM4 MYH7B PCNX2 RP11-350G24.2 CYCSP35 NLGN3 NKAP FADS3 NPFFR1 PDE11A GRIA4 AC008686.1 BLTP3A SIX3
ZNF70 TRIM45 RP11-451G4.2 GTF2IRD2 USP27X TLCD2 ZNF492 AC002429.5 C5orf63 KIN TMEM41A U2AF1L4 NUGGC PPM1N MARVELD2 KB-1980E6.2 RASA4B ZNF3 CICP27 RAD52 RP1-296G17.3 KLF2P4 ZNF483 USP49 NKX3-1
ADH6 ASAP1 MAS1 XYLT2 DACT3 NTNG1 GRIN2A RP11-334E6.2 S1PR3 LYPD4 RIPPLY3 WDR31 KCNMB4 ZNF778 HS3ST3B1 OR5H1 OSBPL6 CAMK2B MARCKSL1P2 DNAL1 RAB30 PTCH2 RAD54L2 MIR1915HG SLC24A4
RAD51C DNASE1 ZNHIT1 PSPN CNGB1 CRB1 UBTFL9 ANKRD30B SLITRK2 ZNF570 ZFR2 FKRP TEDDM1 EXOSC6 AC098614.2 RP5-928E24.4 SLC60A2P1 NOS1AP TRMT9B FUT2 KBTBD7 C10orf67 BAP1 PGPEP1 ASGR1
OR8B5P RALYL TMEM107 MAPK9 CFAP251 FOXI2 MIMS1 SEC63P2 AQR GAN KLHL30 GNPTAB ARGFXP1 ANKRD62 SLC2A4 ZNF299P GDPGP1 DCAKD BTBD9 MYO9A OR4A4P AC073072.6 FOXP2 PRCP SLC25A45
